Organism: Homo sapiens
Source: miEAA, miRPathDB GO Biological process mature

microRNAs (2):
- hsa-miR-146a-5p
- hsa-miR-144-3p

microRNA set: negative regulation of extracellular matrix organization
